# nucleoid

Organism: Escherichia coli K-12
Source: Gene Ontology annotations
Aspect: cellular component
Evidence codes: IBA biological aspect of ancestor; IEA electronic annotation; IEP expression pattern

The region of a virus, bacterial cell, mitochondrion or chloroplast to which the nucleic acid is confined.

Genes annotated directly (2):
- dps (DNA protection during starvation protein): located in, IEP PMID:10947847; IEP PMID:26208826; IEA
- ssb (ssDNA-binding protein): is active in, IBA

Genes annotated directly: located in, IEA (15):
- rdgC (nucleoid-associated protein RdgC)
- cbpA (curved DNA-binding protein)
- yejK (nucleoid-associated protein YejK)
- mukE (chromosome partitioning protein MukE)
- H-NS
- mukF (chromosome partitioning protein MukF)
- hupA (DNA-binding protein HU-alpha)
- slmA (nucleoid occlusion factor SlmA)
- mukB (chromosome partitioning protein MukB)
- stpA (DNA-binding transcriptional repressor StpA with RNA chaperone activity)
- ybaB (putative nucleoid-associated protein YbaB)
- mraZ (DNA-binding transcriptional repressor MraZ)
- dnaA (chromosomal replication initiator protein DnaA)
- ihfA (integration host factor subunit alpha)
- fis (DNA-binding transcriptional dual regulator Fis)

Further genes annotated to more specific terms (9):
recO, ihfB, mrr, recN, recQ, rdcA, hfq, symE, hupB

Identifier: GO:0009295
Parent terms: is a cellular anatomical structure
Child terms with annotated genes: bacterial nucleoid (17); single-stranded DNA-binding protein complex (1)
